tauopathy
Homo sapiens, Harmonizome dataset GWASdb SNP-Disease Associations

Tauopathies are heterogeneous neurodegenerative diseases characterized by the deposition of abnormal tau protein in the brain. (Experimental Factor Ontology, EFO_0005815)

Link: http://jjwanglab.org/gwasdb/gwasdb2/gwasdb2/go_trait/DOID:680
Set type: disease
Association: gene-disease associations by manual GWAS curation
Measurement: genetic association by data aggregation from genome-wide association and other genetic association studies

Genes (1588):
TOMM40, APOC1, NECTIN2, MCM8, TMEM150B, APOE, UIMC1, CLU, CR1, HELQ, PRIM1, BRSK1, ABCA7, RHBDL2, EXOC3L2, PRRC2A, LIN28B, WNT16, FAM3C, ZNF483, ASH2L, SORL1, MS4A6A, TLK1, PPP1R37,
BCL3, PTK2B, RXRG, SKOR2, POLG, HMGA2, FNDC4, TREM2, BCAM, PCDH11X, SYCP2L, BCAS3, MSRB3, CD2AP, TRPC4AP, BZW2, SPON1, GAB2, TDRD3, CCDC85A, FRMD4A, MTHFD1L, EDEM2, ZCWPW1, CPED1,
EXO1, NLRP11, CACNA1G, F5, CYP19A1, GLIS3, GNL3, NKPD1, SLC24A4, CRTC1, FERMT2, LOC100128714, ANKRD55, CTNNA2, BEGAIN, PDE7B, SAP30L, CELF1, TRIM66, CELF2, CLMN, MYO16, RBM6, LHFPL6, PICALM,
PVR, METAP1D, CASS4, ZNF292, TGM6, KLHDC8B, FTO, CRADD, NUSAP1, KDM3B, GCFC2, PHF21A, GPC6, FMN2, NDUFAF6, SP6, KPNA3, ASTN2, MOBP, EMC1, UPP2, EEFSEC, AKT3, GRIN2B, MS4A4E,
WIF1, PALM2AKAP2, WDR41, AFF1, OLFM2, EFNA5, LRP1B, CYCS, BANP, PNP, RPSAP52, SLC4A8, ADGRA2, SLC14A2, ECE2, F13A1, GABRG3, PPP1R3B, SPPL2A, DPP4, FBXW8, TRIP4, SCIMP, VAT1L, ANO4,
LTBP2, SLC16A7, SPOCK1, UNC5C, ST18, STK32B, EXOC4, DCHS2, SLC44A4, FRMD6, PARVB, TLE4, CADPS2, NKAIN2, BOK, VSNL1, AP2A2, SHB, CDH4, PLPP4, SIMC1, LRAT, CLPTM1, PRUNE2, ARHGAP20,
ACKR1, NCS1, SQSTM1, CLEC16A, COL18A1, GLYATL3, RORA, LUZP2, CSMD1, MEGF10, DMXL1, PRRC2C, CCDC83, VPS13B, BIN1, MPZL1, HECW1, CSMD2, ELMO1, ATXN7L1, FARP1, TACR3, SLC1A7, CCDC134, SLC35F1,
ZNF536, CDC45, LOC100379224, NCR2, TDRD10, NALCN, TRAF3IP2-AS1, CNTN5, LOC390956, TTC27, ADCY8, RELN, MROH8, SLC4A1AP, ZBP1, LIMS2, DNAH11, MPP7, SLC44A5, B3GALNT1, IQCH, FLJ32955, KIRREL3, PLEKHG1, CAMK4,
LIPC, SLC9A9, CIT, PLXNA4, FMNL2, SGCD, APOC4, UTP20, CD93, ADAMTS9-AS2, CDON, GATAD2B, CUBN, DYNC1H1, UNC13C, DSCAML1, MAGI2, PROP1, DUSP16, IL6R, STX2, HTR4, CDH20, HPCAL1, EML1,
EPHA1, PITPNC1, AGAP1, SLC39A1, STK24, ADCK1, KCNQ3, AKAP6, SELP, COL14A1, CYP7B1, CFAP45, GDA, AGBL4, DOK5, RIN3, EPB41L2, ZFHX4, LOC343052, DENND4B, SGIP1, ZNF320, LINC03122, PAK2, MDK,
STUM, DIAPH3, ANTXR1, GPM6A, PCNX1, POLN, GMDS, RNF44, CLVS1, RPN2, ERBB4, PIWIL1, MGST3, ARSB, NKX2-1, DAB1, SLC2A9, RBFOX1, FIG4, CLSTN2, PITRM1, PHLPP2, BASP1-AS1, STK11, CHD6,
NME9, PROX1-AS1, ZNF224, DIP2C, RSPO2, ADGRG1, NAV1, USP35, ZNF197, OSBPL10, CRLS1, RMDN2, RELB, CORT, SLC28A1, UTS2B, DISC1, NCAM1, EFR3A, LOC400794, ABCA1, CNTNAP2, MAL2, COL27A1, KCNMA1,
CPNE8, ARMC9, NRXN3, ST3GAL3, SREBF2, BANK1, CMTM8, TPRXL, ACOXL, TBC1D22A, MARCHF10, GEMIN7, XKR4, VCAN, LRP1, RASSF5, LINC03033, NXN, PTK2, PSMF1, DLGAP2, DAPP1, PPP1R11, RNFT2, SLCO3A1,
MS4A2, MLF2, SLC6A17, ADAMTS9, OPCML, TRPM7, GID8, PRDM5, RASGRP4, MAGI1, CACNA2D3, MCUB, CYP4F11, SLC25A45, GALNT17, NRG3, PLD5, COL4A4, SLC12A8, LRRC20, SEMA5A, TNRC6C, SAMSN1, BNIP2, TRIM15,
MS4A4A, CDHR1, DDR2, DOCK1, TANC2, ELAVL4, N4BP2L2, CERS3, WDR88, NHLRC2, TIMP2, IL34, NCOR2, ITPRID1, ZNF608, FYB2, GALNS, LRRC39, ASCC3, BRMS1L, TESC, SASH1, HDDC2, EPHB1, PDE4D,
EYA1, ATP6V0A4, TNR, CASP6, PLEKHM1, EGFLAM, MAPT, SCN2A, CTTNBP2, GRM1, ARHGEF38, RGS12, ZNF385D, CPS1, BICRAL, TAS1R2, PRKCE, PPFIA4, BCAR1, PPM1B, AEN, ITPR3, SHISAL2A, TMCO5B, DCC,
SPP2, CTNNA3, DBT, CFAP57, AK5, NCKAP5, RYR2, ZRANB1, ATP8B1, CASQ1, ITPR2, SELENBP1, TENM4, IQGAP2, RAB5B, DYNC2H1, CDKAL1, ADRB2, RPS6KA2, EFCAB14, PPP1R14C, CAP2, ADAMTS6, PTPRT, CDH9,
SGCZ, XYLT1, SLC25A14, FER1L4, DGCR8, CREB3L1, KANSL1, AMPH, TMEM132D, NEDD9, ARMC3, IPO13, RALGAPA1, LRIT2, ZNF385B, SEMA5B, WDR1, TEX38, TANGO2, L3MBTL4, EPAS1, SCN3A, FOXN3, RFX2, POTEA,
WWC1, SORCS2, ARHGAP27, PDCD11, THSD7A, C4orf17, PAK5, SCEL, FLJ33534, OTUD7A, PIEZO2, ABCC10, TAF5, STAT6, DAZAP1, PTPRD, ESRRB, ACSL4, LTBP1, CYB561, BMP5, CCN4, CDH13, CD86, ACTN1,
SIM2, LOC729911, RANBP1, MEGF11, ATP5MK, REPS1, GRK6, FRMD8, ZFYVE28, DLGAP1, MAN1A1, STK38L, SFRP2, CALHM2, TMEM14A, AUTS2, MICAL2, BCL9, TNFSF13B, FGF12, MADD, TBX15, ATP2B2, WIPI2, KCNV2,
FHDC1, LRRC41, GSTZ1, AOAH, CAPN13, TRMT13, ZDHHC8, DEFB122, COPA, PPRC1, DEPTOR, OPN5, CDH8, ATP8A1, ZNF124, MRM3, PGR, BRINP3, SCFD2, SLC13A1, POMT2, GALP, TEAD1, CBLC, B3GLCT,
KIF26B, MS4A3, DSCAM, GRIA4, CR2, CRHR1, IL16, HTRA1, TENM2, NAP1L1, ZNF257, KIF16B, ERGIC3, GPR137B, TMEM132C, PREX2, LOC285692, CD8A, RAPGEF4, INTS9, ST3GAL1, ZNF408, CFAP43, CSMD3, ZNRD2,
SMAD3, BPIFB3, CWF19L2, BMPR1B, GARIN1B, CBLB, TXNDC11, DPP9, MEIOB, PLBD1, FHIT, TNK1, GRAMD1B, COL23A1, TTC23, NCSTN, ANK1, SETBP1, CACNA1E, PLEKHA7, HAS2, SHISA9, SORCS1, CARMN, MAML2,
CCDC73, NDP, AFG1L, SHCBP1, DNER, RP9P, SYT9, LOC253573, NDUFV3, UNC79, ANK2, CRAT, WDR33, SEMA6D, ARHGAP24, HIPK1, GLOD4, CYP4F12, IL1RAPL1, MIPEPP3, DLEU7, FAXC, FZD3, MLN, CNTFR,
MEIS1, RBFOX3, ABTB2, TAP1, PLEKHG5, DDX10, DDAH1, LEMD2, ST6GAL1, WNK2, LINC02914, LARGE1, C17orf67, TRAPPC9, PLCB1, CPAMD8, LRRTM4, NRG2, PAIP2B, PEMT, CD33, DCAF17, RERE, UFSP2, PADI2,
MYOCD, CLIC5, PP2D1, DELEC1, MAP3K4, MSI2, PARD3B, CSRNP3, AUH, CNTLN, AXIN1, TRPM1, ATOSA, HLX, PVT1, ARHGAP44, PPP4R1L, NHSL1, ITPR1, MCTP1, GFOD1, RAB22A, CNTN4, GALNTL6, CA10,
GHR, NELL1, CIDECP1, ADD2, PRR5-ARHGAP8, THUMPD3, PDGFD, PASK, PGCKA1, ITGAM, EPHA5, NCK2, PCK1, ARHGAP45, DSG2, RBMS3, SLC71A1, SYNPR, SEMA4D, TTLL11, DNAH9, CSN3, TMTC2, PRIMA1, PTPRC,
INO80D, UBXN11, DIRC1, HAUS4, TRPC6, PILRA, PRKG1, MBNL1, DNAI1, PTPRM, ZNF229, AGTPBP1, PRMT8, PTN, AQP9, ZFP64, LOC158435, ROBO2, SCG5, KCNK16, GNB4, TMEM163, PPFIBP1, TEAD4, LOC284294,
SLC25A21, UBE2R2, TCF4, DSC1, PART1, LRRC4C, IVD, RPS9, CTIF, LOC100505718, MGAT5B, FAF2, MRC2, TUSC3, COL4A2, SLC35A3, CCND2, ATAD2, BIN3, CRIM1, SEMA3A, BABAM2, CADPS, REPIN1, ABHD17C,
COL22A1, PTPRB, DYNC1I1, ODAM, SNTG1, LSP1, HIVEP3, SLC30A8, SLC4A11, ASIC2, ZNF365, PLXDC2, ACR, MICAL3, NOS2, SLIT3, PALS2, ADGRL3, RIMS1, METTL15, ME1, ROR1, SNHG32, DNM3, BRCC3,
EVA1A, LHCGR, KRR1, C1orf87, OTULIN, ADARB2, ARHGAP18, ANKH, UBE2H, MIR99AHG, FAHD1, ALDH1L1, TRANK1, STYK1, FSTL5, HDAC9, RAP1GAP2, ATP8A2, GRHL2, RIT2, GNB1, GOLM1, HLA-F-AS1, C20orf173, DNAH12,
CRYL1, FBXO40, MBOAT1, FER1L6, LIPK, HGSNAT, ZNF423, FAM120A2P, SYDE2, IL1R2, CHST11, TRIM33, AGMO, ASAP1, TRIM14, DCAF12, KHDRBS2, PIK3C3, KCNAB2, KIAA0753, KCNT1, NEBL, GSTA3, PDE1B, MREG,
PRKN, MALRD1, DGKH, PDK1, LOC100288181, PHF2, LOC100506272, GABRA3, PSME4, TTC7A, GATA3, RREB1, CACNB1, FBXO5, FANCD2, YES1, RTN1, LHFPL3, PLPPR5, FBLN2, RAPGEF1, DENND6A, ZNF208, LINGO2, ADGRL2,
FGF14, TSHZ3, TGFBRAP1, DNAJC6, FANCC, FOCAD, COL4A1, SLC17A2, MECP2, ELOVL6, CAMK1D, FNTA, LOC284395, ITGA4, GSTA4, FAM216B, IRAG1, PLA2G2E, LMBR1, ERI3, CHIT1, CFAP96, LOC100505504, CSF1R, GRIN3B,
LMNA, CHN2, GLRX, SCN4A, RASGRF2, CAMTA1, LRRC3B, CCDC136, CHL1, WDR25, TMEM233, SNRPN, JAK2, NDUFA11, TLL1, GABRB3, ATP6V1C1, ZDHHC7, ASAP2, APBA1, ADCY2, VAV3, IGSF5, IRAK1, WWOX,
SCD5, RAMP1, ACTL8, GGA2, SLAMF1, CD101, RAB8B, GALNT18, ABCC1, FMN1, ADRA1A, LYPLAL1, HID1, FOXO3, PDSS2, KAT6B, LPP, LRRC38, ITGB3BP, CEP295, FAM120B, FBXL18, VIPR2, DNAH5, TACC2,
PCDH15, ZNF503-AS1, COX16, TPO, PPARG, MACROD2, SPMIP2, PTCHD4, C1orf21, NPAS3, XPR1, MYOM3, ENTREP2, SEC24D, LRFN2, TSPAN2, C9orf72, ARHGAP30, LOC100129620, TRIM63, SCAI, DRD3, MDGA2, RAD51B, GRID1,
SLC7A7, CAPZB, SLC39A11, PRKCA, RPGRIP1L, AJAP1, ATXN1, EPB41L4B, LRTM2, LOC643542, LINC01618, ZRANB2-DT, GPC5, MFN1, PKP4, LOC644838, POMK, PRAMENP, TYW2, KIAA0040, CDH23, CNTNAP5, SLC5A7, LRRC75A, MMAB,
FRK, NTM, SNX8, SF3B3, IQCE, SDR42E1, DYM, ANXA13, LSM10, P3H2, TUFT1, TFF2, GUCY1B2, PKIA, ARID5B, SDK1, NALF1, RPTOR, VANGL1, RRP15, PPP2R2C, ALDH1A3, FAM110A, SIDT1, SPDL1,
ABCG5, SNAP91, CNGB1, NIPBL, SMIM2-AS1, IRX3, GAA, VPS13C, ADAMTS18, AKAP12, ABCC4, SLC6A18, FIGLA, WDFY2, EYS, GNG4, DLG2, SYT7, CAST, LGI2, CNIH3, PRR5, MYO18B, CYFIP2, ANKRD2,
CNTNAP4, HOOK3, TMEM267, CABP1, MS4A14, SMARCD3, SOX5, LRRN2, SYNE1, SYN3, CEP85, RBM14-RBM4, ALPK1, BLOC1S5-TXNDC5, LOC650157, GRM8, BRD3, TTC28, ABLIM1, FAT3, METAP1, RAB3B, SNX10, PLB1, TLL2,
CDKN1C, CACNA2D1, NFASC, LRP2, EMILIN2, REM2, MAD1L1, COG4, CCDC125, GREM2, ADAMTSL1, OR2B3, ANK3, VGLL4, FLJ37035, CD274, EML6, ARAP2, RSU1, CHID1, TMLHE, ANO2, ATG10, RAVER2, EYA4,
RTL4, C14orf132, PGBD1, PLPPR1, TMEM209, TAC1, GRIK4, PRPSAP2, MYO10, TEK, ANO3, PKIB, WRN, PCDH9, NXF1, CALD1, DHRS2, LRRIQ1, KRABD5, WDFY3, REEP1, PLA1A, TTC23L, NFIB, NIBAN2,
ATP10B, KCNK2, COL1A2, PDZD2, MPHOSPH6, CNNM1, ARHGAP22, KSR2, NTRK2, DLC1, GIPC2, RYR3, VWA5A, STAMBPL1, PATJ, BTBD7, ATP10A, UBE3B, CC2D2A, SDAD1, NR1H4, SMARCA2, NKAIN3, EFCAB7, NOP16,
SLCO2B1, PPP2CB, CSNK2A2, CSRP2, NRCAM, SH2D4B, GRM7, RET, CACNG4, NCEH1, ZNF454, COL9A1, MCHR1, CLUHP3, OR4B1, MAT1A, EPSTI1, CLPB, RNF217-AS1, BAG6, GRHL1, ADIPOQ, ARHGAP31, SV2B, ACADM,
LGI1, EMSY, FHOD3, LOC100506207, TRPC4, CIPC, ALDH6A1, LINC00466, HIVEP2, ALPK2, DNM1L, STON1, TSPAN18, SH2D3C, NDST4, EGFR, ARHGAP10, SATB1, GSG1, CRMP1, THSD7B, GNAS, SLC3A1, NEK2, ZNF311,
BAZ2B, HFM1, GREB1, UXS1, PXDNL, PSMD13, TRIOBP, FAM53B, PPP1R1C, ABCC13, ITCH, EGF, CTBP2, SIL1, MASP1, TOX2, ECE1, MYO1H, PSD3, NETO1, LY86-AS1, WDFY3-AS2, THRB, TACC1, RBM28,
FAM124A, NOSTRIN, HDX, MAPK10, KIAA1671, PDE9A, BTBD2, PTCHD3, PTPN1, PEX14, LDB3, DSC3, DZANK1, ATF3, KCTD10, DOK6, ARL15, MBD5, COG2, HLA-DMB, CCDC178, IFT52, ANKRD31, CYP39A1, TNPO3,
C8B, ATG2B, MYLK, DEPDC1B, CUX1, EIF3F, PPP1R7, CTDP1, MAML3, ZNF682, NDST3, ZFYVE1, IL17A, ARSG, MKLN1, GRIA1, CGNL1, SLC22A4, CDK14, GRIP2, DPYD, UBE4B, ARAP3, LIPF, MYT1,
F8, CAPN5, CEP192, USH1C, ZNF829, KCND2, TSPAN14, GABBR2, MS4A5, CDCP2, ITGA1, PKP2, TATDN1, AGBL3, EFEMP1, KCNIP4, CATSPER4, DPP10, RSPH14, TAF4, UQCC2, VWF, TARS3, ADGRV1, MRM2,
HADHA, LAMC3, SLC25A24, RAB20, CCSER1, PARVG, MPPED2, HOXA11, GNA12, SHISA6, EMBP1, PRKAG2, EIF2AK4, VBP1, ATF7IP2, SLC8A1, FBLN5, TAFA1, PRIMPOL, FLT3, NEGR1, LOC389033, PDK3, CPNE3, ATP8B4,
PRDM16, CCDC3, PCDHA1, PFKP, GNG2, PM20D1, GRIK2, CECR3, COL26A1, CAGE1, CHKA, SSR3, CEP85L, KANK4, PIK3C2G, GLIS1, SLC35F2, ACTB, SLMAP, DIS3L2, PLA2G4A, LAX1, DTD1, TG, FLACC1,
HAGH, INPP1, SNX31, ATG5, ZNF664-RFLNA, CD109, WDR37, CDC42EP3, STARD13, FAM194C, MTNAP1, DIAPH2, MARCHF1, VSTM2B, PGM5, MCM3, SGSM1, SACM1L, DIRC3, MYO1B, GABRA2, NRDE2, TMEM26, ATRNL1, IGSF21,
EARS2, DNAH10, PZP2P, ELOVL7, GAB3, MTMR10, TPST2, OSCP1, ARHGAP23, GLI2, BNC2, SLC6A7, SNX29, IGFN1, ADAMTS17, CPXM2, MSH5, TXNRD1, RRAS2, NRP2, DCAF8, LINC02389, ARHGAP26, CPNE4, SNCA,
TMCC1, CDYL2, TUBD1, OTX2-AS1, FILIP1, ERN1, EPB41L4A, MRPS15, DEF8, SIGLEC7, TXNDC2, AP1B1, OSMR, INSC, LINC00536, RNF139, KRT38, OR6T1, ZMYND11, METTL25, HSPA12A, HLA-DRA, ENPP6, KIF3A, PRPF31,
ROCK2, NBN, KLHL6, TCF12, CIITA, TSHZ2, LAMA1, TMEM61, PHLDB2, KLHL1, PRKAR2B, TTC21B, DNAJC15, ANXA1, LAMP3, SLC6A1, AAA1, PSAP, GBP2, ZHX2, LSAMP, ENPP2, PDE6C, PDHX, FRMPD4,
OSBPL1A, MOB3B, PUS10, SORBS2, LRIG3, SAAL1, TRAF3, TSPEAR, SCARA5, SYT6, IL33R, CAMK2D, CWC15, ADCY3, CRACDL, FERMT1, VCL, STXBP6, STXBP5L, DGKI, ADGRF5, MCPH1, SLC25A26, NRXN1, HEMK1,
TGFBR2, SHLD1, KRT76, CDK7, MYH13, CELSR1, GADL1, MED31, TANC1, DEFB1, FLRT2, WDR7, GALNT13, USH2A, NIT2, MME, COA6, TSPAN19, DYDC2, ADAM10, TOMM70, EHD2, MYT1L, NAV2, SACK1B,
EEF2K, MLPH, MGST2, MCC, MAP1B, TTC3, RNF150, THADA, CDC42BPB, SMC6, UPF2, KATNAL1, TRIO, WIPF3, CYTH1, UBD, PCDHGB4, KANK1, ELF1, GRID2, LINC01630, RERGL, ITPK1, LCT, HAPLN1,
RHAG, AKAP8L, ST6GALNAC1, GLT8D2, TNFRSF13B, CRYM, TCP11L2, SORCS3, DCLK1, TAGLN3, ITSN2, TNFRSF11B, ZIM2, MBP, IL1RAP, LPAR3, GRIN2A, YTHDC2, MED12L, OTUD3, HOXA11-AS, UBR4, OR10G9, AGBL1, SYNGR1,
GPR158, FAM178B, INTS7, BICC1, PROSER2, LOC100505918, TOX3, EFCAB13, EXT1, SLC26A11, PDE10A, VWA3B, CYB5A, SETDB2, CCDC93, TSHR, TMEM105, IPPK, TGFBR3, KAZN, GCM1, GALNT10, KTN1, MTSS1, FAM167A,
ABTB3, COL5A2, ATP2A3, SLC5A8, ZNF225, BBOX1, LRIG1, EZH2, WIPI1, SEC22A, DMAP1, CRACR2A, POU2F1, NGEF, ADGRF2P, SNPH, LNP1, SLC17A8, ARFRP1, LIMD1, TDRD5, TRERF1, CBS, MB21D2, SVIL,
DGKB, RUNX3, SPTLC3, CAPG, ADAMTS16, IRAG1-AS1, LOC100506124, LONP2, MED13L, TMEM72-AS1, TGFA, SLC22A5, FGD4, RAB3C, VSTM5, MTUS2, DARS1, CYP27C1, PAMR1, SCYL2, PSMD1, GRIP1, MS4A7, MECOM, CASC15,
SULF1, ZBTB16, COQ6, CEP128, EEA1, CTCFL, SIPA1L2, NOTCH4, FOXN4, SKAP1, KCNJ5, POLR3A, ZNF165
